Glossopharyngeal neuralgia
Homo sapiens, Enrichr library Rare Diseases AutoRIF ARCHS4 Predictions

Set type: genes associated with a disease
Resource: https://amp.pharm.mssm.edu/geneshot/

Genes (200):
ABCA2, ABCD1, ABR, ACAP3, ACO2, ADD1, AGAP3, AGPAT3, ALDH4A1, AMPD3, ANAPC2, ANXA6, AP1B1, AP5B1, APOE, ARAP1, ARHGAP31, ARHGEF10L, ARHGEF11, ARHGEF2, ARL8A, ATXN2L, ATXN7L3, BCL2L2, BIN1,
BTBD2, C1QA, C1QC, CAMKK2, CAMTA2, CARNS1, CCR5, CD14, CD163, CD68, CD81, CEBPB, CENPB, CHMP4B, CIC, CLASRP, CLCN7, CLIP2, CLPTM1, CMTR1, CREG1, CSF1R, CTDNEP1, CTSB, CTSD,
CTSZ, CYP27A1, DENND4B, DENND5A, DGKZ, DNAJB2, DNAJC5, DNM2, DOT1L, DPP7, EHBP1L1, EMILIN2, EML3, FAM168A, FBRS, FCGRT, FHOD1, FURIN, GAA, GAK, GAS7, GLUD1, GNAI2, GRAMD1A, GRAMD4,
GRINA, GRK2, GRN, H6PD, HIRA, HTT, IL10RA, IQSEC1, ITGAM, ITPK1, KCNAB2, KIAA0930, KLF13, KLF9, LAMP1, LDHD, LILRB4, LRP1, MADD, MAN2B1, MAN2C1, MAP7D1, MAPK8IP3, MAPKAPK2, MEF2D,
MGAT1, MGRN1, MINK1, MLLT6, MTSS2, MYO18A, MYO9B, NACC2, NAPA, NCKAP1L, NCOR2, NDRG2, NEURL4, NINJ1, NOP9, NPL, NUCB1, OGDH, OGFR, OSCAR, PDE4A, PFKFB3, PI4KA, PIK3R5, PIP5K1C,
PLD3, PLEKHB1, PLEKHM2, PLEKHO2, PLXND1, PNPLA6, PPARD, PPP1R12C, PPP1R9B, PPP3R1, PPP6R1, PPP6R2, PRKACA, PSAP, PTK2B, RAB35, RAB5C, RALGDS, RAPGEF1, RASSF4, REXO1, RP11-958N24.1, RXRA, SBF1, SCAF1,
SCN1B, SDF4, SEPTIN9, SIGLEC1, SIRPA, SLC15A3, SLC38A10, SLC66A2, SLCO2B1, SNRNP70, ST6GALNAC6, STAB1, STIM1, SUN2, TAOK2, TBC1D2B, TBC1D9B, TEF, TGFB1, TGOLN2, THRA, TLN1, TMEM127, TMEM259, TNFRSF1B,
TNIP1, TNK2, TOLLIP, TOM1, TOM1L2, TP53INP2, TPCN1, TPP1, TRPM2, TSC22D4, TYK2, UPF1, USF2, USP19, VSIG4, WBP2, WDR81, WDTC1, XAB2, ZBTB47, ZC3H7B, ZNF316, ZNF710, ZNF865, ZSWIM8
